Compound: PD226545
Species: Homo sapiens
Database: Probes & Drugs

Targets (4):
- KDM4E (lysine demethylase 4E): biochemical pActivity 4.5
- MAPT (microtubule associated protein tau): biochemical pActivity 4.6
- FFP: biochemical pActivity 4.4
- TGR: biochemical pActivity 4.25
